Organism: Homo sapiens
Source: ChEA3 tissue library, circulatory
Content: genes co-expressed with the factor in samples of this tissue

Co-expressed genes (300):
AC010095.6, RRAD, OTUD1, GCSAM, C3orf52, PYDC1, IFRD1, DNAJA4, HIVEP2, KCNJ4, IGHV5-78, RP11-211G3.2, RP11-1281K21.10, TMED11P, RP11-287J9.1, IAH1, FAM177A1, ALKAL2, HSPB8, ZBTB43, GS1-115G20.2, TCL1A, SIK3, NFKBIZ, MTND3P1,
RP11-30B1.1, FAM133A, SERP2, CYCS, KLHL41, ELOCP21, RP11-95P2.4, PPP4R4, WDR20, ENAH, BAG3, CTC-518B2.8, RP11-386D6.3, VCPKMT, WEE1, AURKC, MPC2, PNPLA8, XIRP2, HEXIM1, XIRP1, RPS12P5, KRTAP10-12, UBE2QL1, NFE2L2,
RP11-8L18.2, RPS26P21, CDC42EP3, FEM1C, IRX2, HMGB3P7, SLCO3A1, BHLHE41, CEBPB, FNIP2, DNAI7, RP11-474D14.2, RP11-1072C15.7, TRIM9, BMAL1, DNAJC25-GNG10, CD300LB, SERTAD2, LMO7, TIPARP, TP53BP2, GLRX, KLF10, PTS, OR51A9P,
AL139333.1, CHCHD2P4, GLP2R, GADD45B, PDLIM1P4, GRAMD2B, CRYAB, DNAJB1, MAP3K8, AK6, DLEU7, OSCAR, DYRK3, NKIRAS1, LLPAC-136A2.1, GLIS3, HSPB2, RPS15AP6, GCNA, AC006978.6, CAGE1, WTAP, RP11-455J15.1, SBDS, RABGEF1,
DRC2, CAVIN4, HSPA1A, CSTA, IL26, AC024060.1, HERPUD1, PKD2L2, RPL7L1P2, RIMBP3B, MFAP5, SLC31A2, TMEM167B, AP000350.6, FAM177A1P1, RPL23AP93, ZSWIM2, LDHAL6DP, RPS15AP10, ZC3H12A, MPC1, DYNLT3, ID2, DYNC2I1, CLLU1-AS1,
RBP5, STAM, DRC9, CD83, DDIT3, KCNE2, HSPA6, COX20, COX17, TMEM138, BCL6, CPEB4, RPL36AP33, TRBV20-1, PHF24, CALHM6, RP11-251G23.2, PPIEL, NPIPB15, KRTAP3-2, F3, SLC9C1, AC109638.1, MRPS33, TPSG1,
TTYH2, RP11-1007J8.1, DLGAP2, RP11-422P24.9, GUCY2D, IBSP, RP11-368J21.3, AP000351.4, HS3ST6, MTND3P7, OR6C72P, FYRD1, UBXN2A, C5orf47, TM4SF19-DYNLT2B, MR1, IGHVII-74-1, FAM170B, CTB-161J7.1, CLUHP6, SSH1, ABHD3, RP11-203F10.1, AC009502.1, LGALS3,
CA2, SPHAR, RP11-456P18.2, LINC00933, CTD-2262B20.1, B3GNTL1P1, COX7A1, GADD45A, GPR68, EFHC2, NQO2, CTBP2P1, TXN, LACTB, ATP6V1D, RBM44, RASAL2, KLHL15, SLCO5A1, RP11-139K1.2, PRELID2P1, NIPAL1, ZMYM5, TUFT1, TRAV4,
UBE2B, SLC28A1, GATA4, RP11-12A2.1, IL20, EXTL1, ARL4D, OR7E38P, RP11-361M10.4, TSC22D1, RP1-90J20.10, TRAJ34, RP11-119J18.1, PDK4, NF1P2, POM121L3P, NUTM2E, NFKBIA, AC008850.3, CTD-2207L17.1, RPS2P1, MTND1P5, PLAC9, ELL2P2, AC103563.2,
RP11-804M7.2, RPLP1P11, AC008984.6, RP4-810F7.1, IGHV1OR15-1, RP11-294C11.4, SEC63P2, JUNB, CTD-3148I10.9, TRAV6, CTD-2396E7.7, SUGCT, CHIT1, LL22NC03-24A12.9, RAB9A, RP11-767C6.1, EML4, RP11-134L4.2, CTD-2552B11.3, RP11-91J3.1, PRELID3A, HDDC2, POLR3GP2, AC017104.4, RP11-23B5.2,
TMEM26, RP3-365I19.2, HSPD1P11, NCR3, TNFAIP3, ACTR6, ELOC, IZUMO3, EIF4A3P1, RP11-290L1.7, RP11-479A21.1, RP11-506B6.5, RP11-696F10.1, TUBBP11, USP9YP34, RP1-96H9.5, PIGX, RPRM, GTF2A2, CD80, RP11-8L18.3, OR7E10P, OR6C75, NAF1, HEY1,
AC007618.3, CCDC91, PIH1D2, IGLV2-28, CRYBB1, RP11-115N12.1, DCLK3, CTD-3051L14.14, HSPE1P4, LRP12, EAF2, IDH3A, SMIM9, CCNL1, TNNT3, TRIM80P, APOC1, IL6, TMEM70, TOMM20P2, TTPAL, MTND6P11, LGALS13, SPP1, FOS

Transcription factor: KLF5 (KLF transcription factor 5)
